Organism: Homo sapiens
Source: miEAA, miRTarBase mature

microRNAs (26):
hsa-miR-105-5p, hsa-miR-1184, hsa-miR-1205, hsa-miR-124-3p, hsa-miR-1255b-2-3p, hsa-miR-17-3p, hsa-miR-19a-3p, hsa-miR-19b-3p, hsa-miR-219a-2-3p, hsa-miR-2467-3p, hsa-miR-298, hsa-miR-3158-5p, hsa-miR-3606-3p, hsa-miR-3678-3p, hsa-miR-4696, hsa-miR-4719, hsa-miR-5092, hsa-miR-513a-3p, hsa-miR-513b-5p, hsa-miR-513c-3p, hsa-miR-544a, hsa-miR-6500-3p, hsa-miR-6738-3p, hsa-miR-6847-5p, hsa-miR-7853-5p,
hsa-miR-889-3p

microRNA set: DCC
